Organism: Schizosaccharomyces pombe
Source: PomBase single-locus phenotype annotations

Genes whose perturbation gives this phenotype (1):
- cds1 (replication checkpoint kinase cds1): cds1delta (deletion, Other) PMID:28806726

Phenotype: decreased rate of mitotic DNA replication elongation during cellular response to DNA damage
A cellular process phenotype observed in the vegetative growth phase of the life cycle in which the rate, or speed, of DNA strand elongation involved in mitotic nuclear DNA replication is decreased during a cellular response to DNA damage.
Identifier: FYPO:0006240
Synonyms: decreased rate of DNA strand elongation involved in mitotic DNA replication during cellular response to DNA damage; decreased rate of DNA strand elongation involved in nuclear cell cycle DNA replication during cellular response to DNA damage; decreased rate of mitotic DNA replication elongation during cellular response to DNA damage during vegetative growth; reduced rate of mitotic DNA replication elongation during cellular response to DNA damage
Parent terms: is a decreased rate of mitotic DNA replication elongation
